tRNA methyltransferase activity
Gallus gallus, Gene Ontology annotations

Catalysis of the transfer of a methyl group from a donor to a nucleoside residue in a tRNA molecule. The methyl group can be transfered to the nucleobase or to the ribose group of the nucleoside.

Identifier: GO:0008175
Parent terms: is a RNA methyltransferase activity; is a catalytic activity, acting on a tRNA
Child terms with annotated genes: tRNA (uridine) methyltransferase activity (4); tRNA (guanine) methyltransferase activity (10); tRNA (adenine) methyltransferase activity (4); tRNA (cytidine) methyltransferase activity (8)
Aspect: molecular function
Evidence codes: IBA biological aspect of ancestor; IEA electronic annotation

Genes annotated directly (4):
- TRMT9B (tRNA methyltransferase 9B (putative)): enables, IEA
- TYW3 (tRNA-yW synthesizing protein 3 homolog): enables, IBA
- TRDMT1 (tRNA aspartic acid methyltransferase 1): enables, IEA
- BCDIN3D (BCDIN3 domain containing RNA methyltransferase): enables, IEA

Further genes annotated to more specific terms (22):
- TRMT61B (tRNA methyltransferase 61B)
- FTSJ1 (FtsJ RNA methyltransferase homolog 1 (E. coli))
- METTL2B (methyltransferase like 2B)
- TRMT10A (tRNA methyltransferase 10A)
- TRMT10C (tRNA methyltransferase 10C, mitochondrial RNase P subunit)
- THUMPD2 (THUMP domain containing 2)
- TRMT11 (tRNA methyltransferase 11 homolog)
- ALKBH8 (alkB homolog 8, tRNA methyltransferase)
- TRMT2A (tRNA methyltransferase 2 homolog A)
- TRMT5 (tRNA methyltransferase 5)
- METTL8 (methyltransferase like 8)
- TRMT61A (tRNA methyltransferase 61A)
- TRMT13 (tRNA methyltransferase 13 homolog)
- THUMPD3 (THUMP domain containing 3)
- TRMT10B (tRNA methyltransferase 10B)
- TRMT44 (tRNA methyltransferase 44 homolog (S. cerevisiae))
- TARBP1 (TAR (HIV-1) RNA binding protein 1)
- TRMT1L (tRNA methyltransferase 1 like)
- TRMT2B (tRNA methyltransferase 2 homolog B)
- NSUN2 (NOP2/Sun RNA methyltransferase family member 2)
- NSUN3 (NOP2/Sun RNA methyltransferase family member 3)
- METTL6 (methyltransferase like 6)
